# RN7SL798P

Organism: Homo sapiens
Source: miEAA, NPInter mature

microRNAs (5):
hsa-miR-205-5p hsa-miR-490-3p hsa-miR-532-3p hsa-miR-665 hsa-miR-877-3p
